Organism: Xenopus laevis
Source: Alliance of Genome Resources disease annotations
Evidence codes: IEA electronic annotation

Associated genes (12):
- arhgap44.L (Rho GTPase activating protein 44 L homeolog): implicated via orthology, IEA based on ARHGAP44 (Hsa)
- arhgap44.S (Rho GTPase activating protein 44 S homeolog): implicated via orthology, IEA based on ARHGAP44 (Hsa)
- ercc2.L (excision repair cross-complementation group 2 L homeolog): implicated via orthology, IEA based on ERCC2 (Hsa)
- ido2.L (indoleamine 2,3-dioxygenase 2 L homeolog): marker via orthology, IEA based on IDO1 (Hsa)
- igf2.L (insulin like growth factor 2 L homeolog): marker via orthology, IEA based on IGF2 (Hsa)
- igf2.S (insulin like growth factor 2 S homeolog): marker via orthology, IEA based on IGF2 (Hsa)
- mhc1-uaa.L (major histocompatibility complex, class I, UA alpha chain L homeolog): implicated via orthology, IEA based on HLA-A (Hsa)
- ncr3.L (natural cytotoxicity triggering receptor 3 L homeolog): marker via orthology, IEA based on NCR3 (Hsa)
- tnf.L (tumor necrosis factor L homeolog): marker via orthology, IEA based on TNF (Hsa)
- tnf.S (tumor necrosis factor S homeolog): marker via orthology, IEA based on TNF (Hsa)
- tnfrsf1a.L (TNF receptor superfamily member 1A L homeolog): marker via orthology, IEA based on TNFRSF1A (Hsa)
- tnfrsf1a.S (TNF receptor superfamily member 1A S homeolog): marker via orthology, IEA based on TNFRSF1A (Hsa)

Disease: acquired immunodeficiency syndrome
A Human immunodeficiency virus infectious disease that results in reduction in the numbers of CD4-bearing helper T cells below 200 per microliter of blood or 14% of all lymphocytes thereby rendering the subject highly vulnerable to life-threatening infections and cancers, has material basis in Human immunodeficiency virus 1 (Lentivirus humimdef1) or Human immunodeficiency virus 2 (Lentivirus humimdef2), which are transmitted by sexual contact, transmitted by transfer of blood, semen, vaginal fluid, pre-ejaculate, or breast milk, transmitted by congenital method, and transmitted by contaminated needles. Opportunistic infections are common in people with AIDS.
Identifier: DOID:635
Synonyms: acquired immune deficiency; Acquired Immune Deficiency Syndrome; Acquired Immuno Deficiency Syndrome; Acquired Immunodeficiency Syndromes; acquired immuno-deficiency syndromes; acquired immunologic deficiency syndrome
Parent terms: is a human immunodeficiency virus infectious disease; is a Slow Virus Diseases
